# Neuron, Amygdala

Organism: Mus musculus
Source: CellMarker 2.0
Tissue: Amygdala
Condition: normal

Marker genes (1):
- Snap25 (synaptosomal-associated protein 25): experiment (PMID 32869744)

Cell Ontology: CL:0000540
Papers: Extensive and spatially variable within-cell-type heterogeneity across the basolateral amygdala. eLife 2020 (PMID 32869744)
